Set: fkbp12
Species: Homo sapiens
Database: Harmonizome dataset GeneRIF Biological Term Annotations
Set type: biological term
Association: gene-biological term associations from literature-supported statements describing functions of genes
Measurement: association by literature curation

Genes (11):
ACVR1, ACVR1B, EGFR, FKBP1A, FKBP1B, ITPR3, RYR1, RYR3, SMAD7, SMURF1, SNCA
